Pwp2p-containing subcomplex of 90S preribosome
Gallus gallus, Gene Ontology annotations

A protein complex that forms a subcomplex of the 90S preribosome and can interact directly with the 5' External Transcribed Spacer (ETS) of the full length pre-rRNA transcript. In S. cerevisiae, it sediments at 25-30 S and is composed of Pwp2p, Dip2p, Utp21p, Utp13p, Utp18p, and Utp6p.

Identifier: GO:0034388
Synonyms: 25-30 S subcomplex of 90S preribosome; UTP-B complex
Parent terms: is a nuclear protein-containing complex; part of nucleolus; part of 90S preribosome
Aspect: cellular component
Evidence codes: IBA biological aspect of ancestor

Genes annotated directly (3):
- PWP2 (PWP2 small subunit processome component): part of, IBA
- UTP18 (UTP18, small subunit processome component): part of, IBA
- UTP6 (UTP6, small subunit processome component): part of, IBA
